# ISL1 (ISL LIM homeobox 1)

Organism: Homo sapiens
Source: TFLink, small- and large-scale evidence

Targets (1940):
NFATC3, DTWD1, OS9, NAA35, SERPINB11, CCDC149, TTC8, FAM13A, LRCH1, TRAF4, H2BC15, DCUN1D4, EDIL3, IMMP2L, SLC25A37, AHCYL2, METTL8, COX16, EEF1B2, SLC25A42, NUTM1, KIAA0319, CNPPD1, BCL11A, DBH,
SLC1A3, RHOB, DNAH14, GRWD1, MID1IP1, TRAPPC2, DAB1, COPS2, EPS8, PCLO, AFF3, KDM4B, GNAI3, MIX23, ITGAV, ACTR3, MAP1LC3B, ASNSD1, SLC40A1, PARD3B, DNM3, SLC9B1, SPINK7, RPL4, WDR70,
CNOT8, GRB14, PIBF1, SRSF5, PGM2L1, RCC1, SLC6A11, GAB1, CPEB3, ORMDL1, COPS7A, HEG1, FASTKD3, SCML4, CADM2, FGL1, GSK3B, LOXL3, MPC1, SCN1A, AMOTL1, ZC3H12C, OSBPL6, SART3, ANLN,
ELL2, COBLL1, VEPH1, ORC5, EIF2A, SGCB, PPP1R1C, SRGAP1, RPL37A, CKLF, STAT1, FMNL1, PHOX2A, SUCLG1, PHKB, ALDH1A2, CDC42EP3, KIAA1958, MGME1, SST, PRMT1, CTDSPL2, BCL2L14, KIAA1671, DGKK,
ARID4A, NBPF1, PIGG, MRPL21, NFE2L2, FBXO5, PPP1R12A, C8orf44, FRS2, USP31, RPL12, RETREG2, MYL4, C15orf61, ARHGAP22, FANCM, DDX49, LMBR1, ERBB3, RPS26, TEX14, SUB1, MR1, MALSU1, GTF2IRD1,
VPS26A, SAMSN1, CCDC192, FAM47E, SRSF10, PDCD2L, LTBP1, ARHGAP11B, SH3BGR, LYAR, SCFD1, CNKSR3, UTRN, CCDC68, CPNE8, CDAN1, HNRNPA1, ANKS4B, SP2, GSTP1, TMED2, MAP4K5, MAP3K7, ITGB5, IDH1,
DDX31, LRRC37B, CCNI, TLR7, EXOSC3, FNIP2, POLE4, SKIDA1, CACUL1, SLC6A15, XPA, KRT7, TRAJ26, SEMA3A, NUP205, SHPRH, PPP4R1, POLR1D, KAT5, SMAD1, ZNF501, AGR3, TBX3, RPL17-C18orf32, USP17L23,
FERRY3, LRRC8C, MLLT3, TFRC, ZC3HAV1, RAB4B, MYBL1, CYP2U1, ZNRF3, ARL6IP5, TM9SF1, POLR2G, GLI1, METTL25, SAMD7, VWA5B2, RXRA, FAM110B, DIPK2A, HHLA2, UMPS, MTFR1L, NTF4, TPM1, ESRRB,
OSBPL10, NR4A3, TTC39A, MCCC2, VWA5B1, ACTN1, FAXDC2, CDKN1B, PLAT, COL1A2, NFIB, FTO, GALNT8, FAM24B, VPS41, ARHGDIG, ABCC2, DUT, ACTN4, UCK2, FBXL13, RANBP2, ACVR1, ENC1, PMEL,
RPL21, TNRC6C, MRTFA, TMX4, BBX, ATP6V1H, DDR2, PRPSAP2, LEKR1, KBTBD2, CHRNB4, MRPL38, PTH2R, SEC24C, H2AZ2, VWA3B, ANKDD1B, EGLN2, FAM240B, ZNF106, HIVEP2, DUSP19, PHLDB1, NIM1K, CTDSPL,
BAIAP2, CCDC87, RABEPK, EXTL2, WWP1, H2BC26, H2BC4, BCAT1, USP32, UFC1, PHF14, NEK10, PUS10, EP300, TRBV6-6, BIN1, PPP6R1, ARHGEF38, ZNF805, ENAH, WDR19, H2BC18, SLC18B1, PLOD3, AVIL,
CDK5RAP1, GNE, RRAS2, RPS29, UNC80, ANK3, MPND, ATP5F1B, BMP7, PRKCE, PRKCH, SLC36A1, CRYGN, PTPRK, MID1, ZNF583, ALG3, QDPR, ZNF821, NAE1, RABGAP1L, RBM4B, NME1, SND1, OAS1,
LRRC43, HTR3B, ATG12, SYCP2, CCL20, LRRC41, CCDC38, DEPDC4, MRPL48, MPPE1, FYN, ERVK3-1, CDC16, TNRC18, CRCP, GRAMD2B, C11orf68, FOXN3, ME1, KICS2, ANAPC5, CCL15-CCL14, TLE6, SLC11A2, TCF7L2,
AP1G1, CDC42SE1, FADS1, PBX3, CENPS-CORT, PXMP2, FGF10, PPM1B, SRI, FRRS1, EPOR, CATSPERB, BSG, MT-ND4, RCE1, NDUFB5, TMEM165, RPL27, ATP2B4, NAGLU, COPS5, ZBTB18, CCDC191, RBM4, KIF21A,
SNX6, KLC2, ZDHHC24, RAF1, CENPA, ROPN1L, ATP6V1G2, HIBCH, ARV1, RP9, CLMN, GCNT1, DNAJC19, SLAIN2, TJP2, HYDIN, EHBP1, IST1, COASY, GREB1L, BCAS3, USP53, PLA2R1, OLFM3, ISY1,
SDHA, NAIF1, TRAJ23, LINC02898, CYRIB, RALGAPA1, CMSS1, RUNX1T1, LRRC17, FHL2, RHBDD1, TTI2, CTSC, ATF6, BTNL8, ETV1, USP33, BLOC1S5, REP15, AAAS, STX19, CCL15, CHST10, FRMD5, SHD,
ZBTB35, IBTK, NUP107, H2BC11, FANCD2, FRA10AC1, DNAH9, NR1D2, PPIA, FRK, TMEM38B, SF3A3, SLC6A2, PRXL2B, VPS13D, PLXNC1, SDCCAG8, LITAF, SLC9D1, IARS1, GPRC5A, IGHMBP2, PYGL, TFAM, KMT2C,
CLDN7, MARCHF3, RAB2A, CDC25B, NT5DC2, LDLRAD3, TXK, PSME3, BAZ2B, DNAJC27, ARF3, UBASH3B, ZBTB40, CDC14B, SHC1, TRHDE, PKD1L2, NELL2, IMMP1L, BEND6, KLHL20, CDC37L1, UBTD2, ARPC5, SETD5,
EXOSC2, RTRAF, NUDT4, ZNF581, DPP6, SYNE2, CTSL, SPATS2L, TMT1A, RALGAPA2, C1orf21, DOCK5, MDS2, HAP1, MT-ND4L, LIN7C, PAK2, STC2, THRAP3, PJVK, ISLR2, SH3BGRL2, PLSCR4, CBX5, GABARAP,
MT-ATP8, CRYM, PSIP1, INO80, SLC9A4, ADAMTS3, KCNT2, H2AC21, KDM2A, ZNF460, NRXN1, EXOSC7, CSNK1G3, YLPM1, TSEN54, UAP1L1, GPAM, CASP12, SESN1, LRBA, PLAAT5, IL19, HAND2, FXR2, KCNIP4,
CHKB, H2BC13, PCID2, CNPY1, FGGY, TMTC2, TOP6BL, CD2, NCBP1, ABCD3, AKAP3, INPP5K, PDZD2, ABCA12, RNF144A, RAPGEF4, PRH1, EGFR, FMN1, TBL1X, PPFIA2, RAB5B, STARD13, H2BC14, ANKRD10,
CYP2C8, ZWILCH, MTHFD2, TBXAS1, TRAF3IP2, CLPB, CATSPERT, POLR1G, GSTO2, SIL1, PFN2, CBX3, FOCAD, PRRC1, STXBP1, ZNF250, IMPG2, TMEM220, CHN1, SLC35F6, TIMMDC1, CRTC2, SPPL2A, TMTC1, RABGEF1,
NAALADL2, SVOPL, CERS3, ZNF219, NCOA6, UGP2, DGKI, CCDC124, TMEM138, ITGB3BP, TRAJ21, FAM20A, MRPL11, NGDN, P2RY12, NKAP, DDX39A, HEXIM2, SRRM4, MAPKAPK5, MSI2, SUN1, TMEM260, FRY, STK10,
RTKN2, EIF3H, ENGASE, SKP2, NPHP3, IL20RA, LMO3, UBC, GTF2I, AJUBA, CERKL, USP17L18, LUC7L3, LRRN3, AUH, METTL15, TTLL4, CD36, KXD1, C3orf86P, ABRAXAS1, TREX1, CLDND1, AKIRIN1, USP1,
FH, ZNF724, TRAJ20, SPAG9, UTP3, GSTA4, MIS12, ECH1, PPP2R5C, FBXO38, TRAPPC3L, THAP9, SNRPB, GPSM2, ANO3, UQCC6, CLP1, RBM45, SPRED2, NRP1, DIAPH1, RNF11, RWDD1, BRD2, WDR48,
GCA, HOOK2, ADAT2, ID2, MRPL27, ENPP2, ATXN1, PRTG, POPDC2, PLA2G6, ROCK2, NCKAP1, PABPC1L, ATG5, RARA, DCBLD2, ATAD3B, NOP10, SPATA4, NUDCD3, GPER1, SLC4A1AP, MIR1915HG, PIK3R1, S100A11,
CDK18, C14orf119, PLIN3, CAPS2, CRELD1, C17orf67, HAUS8, FLT1, CRTAP, EYA1, CBFA2T2, RIPPLY2, DUSP6, RHPN1, DNM2, POLA1, EIF4A2, RPL24, DNAJC11, RAB13, YAE1, TMEFF2, FGF20, SYP, RBFOX2,
H3C1, ASAH2B, RUBCN, SLC35G1, FAP, ARHGAP32, TRAJ14, RPL22L1, NDUFV1, NEDD4, VPS26B, ELAPOR2, SOX7, RAD51B, TRIM67, UGT1A6, PAPSS1, NTNG1, GRAMD4, SLC45A2, UCHL1, PRKRIP1, ACER3, SEMA4B, MFSD11,
ANGPT1, LRRC66, KRT5, PIGU, PPAN, RASSF6, ZNF668, ZNF395, SNRPA1, ZNF721, IL1R1, POLR2M, NBEAL1, NELFCD, BMPR1B, ZFAND5, CLCN5, CELF1, GABRB3, SERINC5, LDHB, CCT6B, GLOD4, KIZ, VWA8,
VAV3, PHOX2B, DLAT, RERE, YIPF5, FANCC, SLC43A1, CFAP20, SUMF2, NME2, CREB5, TGFB3, MIDEAS, PEX5L, SCHIP1, SYNJ2, SMIM8, CLRN3, CCS, PTGES, PIKFYVE, ZNF398, CDH17, TRPC4, MICAL2,
FBXO22, DGKG, AUTS2, PDE4B, MDM2, MSMO1, MYLK3, HOXA9, RSBN1, L3MBTL1, LGR5, IL6ST, PFDN4, DCN, HNMT, FUS, DENND2D, TCF12, RAPGEF6, SDHAF2, PPP4R3B, CNKSR2, ACVR1C, CMTM7, CPT2,
LMNTD1, SMIM31, DNAJC18, RACGAP1, SMARCD3, GBP3, THY1, CDKAL1, AGFG1, CTNNBL1, PDCD2, DUSP16, ZNF235, MYO1B, CRABP1, H2BC12, KLHL13, ANKRD36, NTNG2, ADSS2, IGF2BP3, COA6, PALLD, TRIM52, ALDH3A2,
NR5A2, RPF1, BRD8, KLF5, NXPE1, WDR46, TFAP2B, JAK1, GINS4, CHN2, BCO2, SLC25A3, CHD7, ERAP1, CHCHD2, GPBAR1, GINS1, PCNX1, DKK2, EFHC1, NFKBIL1, CHD2, TPK1, KCNJ8, VRK2,
RIDA, MAB21L1, NCAM2, LGR4, LRP6, HEPH, DONSON, TRMU, KLC1, ZFAND3, MTHFD1L, FKTN, XAF1, CUX1, SPINK13, EXT2, WBP11, P2RY6, STARD4, PAXBP1, B4GALT4, RPL6, PTPN4, ARHGEF28, SMARCC2,
ATRIP, SRP54, MOB3B, DEFB130A, SPATS1, GALNT11, LETM2, B3GNT2, COPS4, COL28A1, VPS53, ZNF786, TRAPPC9, CYCS, CDH19, TANC1, GPR19, FGF7, LAMA4, BORCS5, MAN1C1, TCF3, NALCN, DSG3, RGS9BP,
SUPT7L, LBR, UBE2O, PRMT9, PER1, MUC13, H2BC5, FNDC3A, NIP7, MTSS1, ZNF644, RNF19A, TNPO1, PDZD7, AFG2B, FUZ, ZNF30, SENP1, DDX50, ATP10B, EPHA6, ZNF582, DMXL2, ABCC5, PDSS1,
PM20D1, CAND1, KCNK3, DIPK1A, NANP, PLBD1, SEC24D, RP1L1, SATB1, RFESD, ELP4, ZNF606, ATG10, PPP1R3C, RPL17, ST7, SLC25A25, DELE1, BRINP3, SPTBN4, SLC39A10, NRP2, VWA5A, EHMT1, DNAJB1,
SLC12A8, PLEKHA5, EYS, EFL1, FAM13C, CCDC196, FOXO3, LRP11, POPDC3, PARP2, POLR2J2, USP48, G2E3, SLC35F5, OLFML3, PRUNE2, NUBPL, MTARC1, SCAMP5, KATNIP, FARP2, PIGC, RPL22, PAQR8, MCC,
HDAC9, PRPH, GPBP1L1, MT-CO2, PSD3, LETM1, CCDC117, ZFYVE1, WWTR1, DMAC2L, MGP, C2orf15, CLIP1, AMACR, EPM2AIP1, LZTFL1, RLIG1, EIF3A, ACSL3, ZNF57, COPE, CHRAC1, TTC12, RAB28, NRG1,
C10orf90, LRRFIP2, DCX, MRPS33, IDH2, TRAJ13, PACS1, TSPAN19, DENND4C, QTRT2, PIGX, LAMP5, PTP4A2, AKR1D1, TRIM25, CPNE4, TM2D1, PLAAT4, AFP, SPAG16, MPHOSPH6, TANK, SKIC8, PSMG3, NOSIP,
PSEN2, ERCC1, SHOC2, KAT14, ZEB2, KIF15, SNRNP40, TUBA1C, AP3S2, TOMM5, ZNF736, CRYGS, ARVCF, TSGA10, C1RL, SLC43A2, MT-ND3, P3R3URF-PIK3R3, RIOX2, LRRC8B, METTL21A, DNASE2B, WDR64, KLHL8, RPS5,
MECOM, RBM33, PDE11A, BCL2, CEP57L1, MTX2, CLDN16, MTUS1, FNDC3B, MYO9B, POC1B, HPSE, DSN1, COG3, CA8, CLDN15, ID1, AOPEP, ITPR2, MKRN1, YIPF7, N4BP1, MARCHF10, FRYL, PAK1,
H2AC11, ARB2A, BRMS1, SLCO2B1, ISCA1, TLE4, PPP1R12B, USP41P, RNF145, TRAJ25, CDK17, SNX13, TFB1M, SSBP3, TM4SF4, ZFP69B, KCTD15, MMRN1, DIABLO, PPM1L, MEMO1, PET117, CDC42BPA, NADK2, EMX2,
GPNMB, CRYZ, GTF3C5, SUCNR1, PRKACB, RAD18, COCH, CMTR1, CD55, DRGX, EML6, DKK3, XRCC5, ZDHHC20, RBM48, MYO9A, ZFC3H1, EME1, ZNF217, SPACA6, TBC1D32, TXNDC12, PRTFDC1, C1D, HM13,
CTSB, KMO, CHCHD6, EXT1, EVI5L, LMO7, MTG1, TEC, RHOBTB3, KDM4C, DPH6, TKFC, GATM, IRAK3, POMK, SPATA18, PNLIPRP1, IPO8, NUCKS1, ZNF202, CSRNP3, RBM6, PEX3, ZNF547, COL17A1,
CCNY, PDCD7, SPINK6, HECTD1, REEP1, BICDL1, FAM117B, STX18, PLEKHM1, KIFC3, MCF2L2, SLC7A11, STX16-NPEPL1, COQ2, FAM216A, NFKBIZ, TCHP, GARNL3, CENPS, NAA25, EFCAB12, ELF1, CADPS, NCOR2, MYLK4,
CYTH1, CDK12, ACAA2, VPS52, HSPBAP1, C5orf52, FBXO8, LZTS3, NFS1, TRAJ3, LDB2, FAM135A, GALNT3, MAT2A, ITFG1, DIO2, TRAJ57, ITPRID2, IKZF2, TOX3, TTC14, H2AC4, CAST, PSMG1, LCA5L,
RAD51C, H4C1, CPS1, ARSG, GNB1, MAST2, SKA2, MTRR, AP1M1, GTF3C4, SLC39A8, ELF2, FDPS, SEMA5B, VMP1, TM7SF3, APOBEC2, RIMS1, CFDP1, SMYD3, PFKM, DRD2, EDEM1, TPCN2, IFRD1,
PTPRZ1, MBD3, RACK1, TSTD2, TRAJ27, NFIA, MAST4, ZSWIM7, H2AC25, TSHZ2, FAM3C, MT-CO3, PA2G4, KAZN, USPL1, CARS2, CD163L1, MATN2, H2AC12, P4HB, DTWD2, DYRK1A, PSMC2, RIOK2, PKP2,
SPC24, ICE2, DDX17, SLC39A14, STRADA, CCDC59, KLHDC1, SLC17A2, CEP120, TSFM, PUM1, KRT8, PCNX4, ANKRD28, DDC, GPN3, PANK1, SSBP2, CLSTN3, UBE2D4, THBS3, PCBP2, SLC18A1, ARHGEF3, DNPEP,
SRGAP2, GRIK2, LIMCH1, H2BC17, COPS7B, SLC25A20, AVPI1, NBPF12, ANKRD17, CD74, BPTF, MINDY2, FIP1L1, DNTTIP2, SOCS5, UPP2, PRR11, UGT2B7, PCNA, SEMA3C, BAZ1A, PIGA, PBX1, TFDP2, CASD1,
DCPS, AMPH, NET1, UBE2I, GCG, CNTNAP4, ACTL6B, OTOR, R3HCC1, ALKAL1, BLOC1S5-TXNDC5, GDF15, COLQ, TXNDC16, DST, HIGD1C, LAMA3, TAS2R14, ISL1, SULT6B1, MYPN, PEX13, C11orf96, PROCA1, TNFRSF10B,
PITPNA, CYB561, TACC2, HDX, PKM, STPG1, ERLIN2, STON2, DHX16, PEX1, MED26, FLVCR2, RBBP5, OTUD4, RPS18, CEP112, CMTM8, CKAP5, TOMM70, WARS1, USP40, ARL14EP, DYNC1I2, BHLHE40, SH3TC1,
PCGF1, ATP6V0E2, TRIO, SYT17, TRIM55, ATP6V1G2-DDX39B, APBB3, GUF1, CDH12, PPFIBP2, SGIP1, DCDC2, FHAD1, FAM81B, GABRA1, RBM20, AGPAT3, AKAP13, OR6S1, LIX1, FRMPD2, TOM1L1, HLTF, KNL1, FGF19,
NDUFS1, KIAA1549, USP3, SGO2, ZNF148, FBXO42, RSRC1, DUX4, PINX1, EFR3B, LRIG3, SH2D4B, TMC1, ATL3, RPL14, PLS1, PTPRR, APIP, EHMT2, RNF125, MC1R, NUDT4B, KRR1, MALRD1, GULP1,
FMO1, MAP2, FKBP3, BIRC6, C1QL4, CPNE1, PAXIP1, SAMD13, PCDH9, PDZRN3, IRF6, SLCO3A1, ACADL, PLEKHG6, ZNF91, FERMT2, MANSC1, TAFA2, PKIA, ATP5MC2, ANKRD13D, MAP2K5, TRAJ56, JKAMP, CNBD1,
DNAH8, PSMA3, MAB21L2, ADGRB3, RBM34, AP3B1, CLDN1, WDR7, TFIP11, MELK, KRT15, KCNB1, ZNF292, NIPBL, SORCS1, ZNF860, FAR2, AGBL3, GSTO1, KIAA1143, FABP2, ABLIM1, SKA3, CHCHD1, TMEM101,
PAG1, FTCDNL1, CFAP107, IGFBP4, KRABD3, PCNP, LYRM9, PLAC8, JMY, WDR45, CSGALNACT1, GPM6A, SKIC3, TMOD3, TNS1, UBR3, TCF4, RSRP1, RFC4, WDR89, ELAVL4, ACACB, PEX2, PELI3, EBF1,
UBE2E1, PLCB1, TMEM69, ERI3, MYRFL, ST3GAL6, NBEA, SP7, SHROOM3, TRAJ28, HJV, UNC13C, NR3C2, THADA, ZPLD1, PRR5L, CYSLTR2, AQP10, ZNF384, SH3RF1, SLC2A13, ZFAND6, CEP83, NDUFS4, DRAP1,
DOLK, BBIP1, C3orf52, RPS23, PCDH12, FILIP1L, NDUFB2, MICAL3, PGBD2, OSBPL9, SVIL, MT-ATP6, RNF43, ZNFX1, KIF20A, SLTM, LRP10, GPX8, ZNF608, MYT1L, SLX4IP, ITGAE, SNX5, UBA5, INPP4B,
KATNAL1, STRC, ICA1L, ZNF428, SIPA1L1, FADS2, DCLK1, RIC8B, ZNHIT1, PWWP2A, HSD17B2, ACTN3, TGFBR2, COG8, GATB, POLQ, FAM124B, UGGT1, DOCK2, TLE1, MAGOHB, SENP5, MLH1, FBXO10, WARS2,
KEAP1, NOG, SLC35G2, ERC1, TRBV6-4, KCNH5, SEPSECS, FBXL2, ZNF337, MRM3, OLA1, ANKRD27, MYCBP2, PRKAR1A, NRSN1, KLF7, SRPRB, EGLN3, DLC1, STX3, MTX1, WDR35, TLK2, AGAP3, NFYC,
FLOT2, TMEM237, ETS1, PRKRA, LARP4, ROCK1, L3HYPDH, AIP, AP5S1, GABRG3, PPM1F, LRRC4C, C7orf33, SMG5, ZER1, FBXO47, PPRC1, GRHL2, TBL1XR1, KCNK2, CABLES1, POLR1A, TSPAN12, UBE4A, CNTNAP2,
UBE2J1, BACH2, LSM14A, WASHC2A, QARS1, SLC25A12, RPL18, RUFY3, VEZF1, GLIPR2, MT-CO1, SHOC1, MBNL3, PTPRO, LDB1, CLCN3, DDX56, ZMAT4, BECN1, WASHC4, SLC16A6, NKRF, HNRNPA2B1, KDM5B, LOXHD1,
VGLL4, BAALC, BRD4, TDG, UBE3B, PIGL, PDE4D, APBA2, OSTM1, ZNF107, SRD5A3, GBA1, CACNA1D, ASDURF, CPEB4, FAM227B, MARCOL, BSN, SCAPER, KPNA5, KIDINS220, CMKLR2, CCDC88A, LPIN1, TRBV6-7,
GATAD1, ELP3, TBC1D4, TSLIG3C, REG4, LONP2, TIAM2, ATOSA, EIF3E, RADIL, ZFHX4, INTS4, ATXN2, ZNF264, JCAD, RBM12, PIP5K1B, XRN2, ATAD2B, ANKRD44, CREB3L2, KCNIP1, MKKS, ELOVL6, PGM1,
SH3GLB1, DDX39B, ELMOD2, RPL7A, WNT5B, LMBRD2, TSC22D2, PGA3, PXYLP1, FERMT1, BOD1L1, NLGN1, ATIC, COX18, MED22, ACBD3, DHTKD1, SRF, UQCRH, DHRS7B, AP3M2, NOP53, RAD1, HMG20A, ADD1,
NFASC, REPS1, RAPGEF2, DEGS2, ADAMTS10, NEMF, SCYL3, RBP3, TYSND1, CFTR, CCT3, RAB33B, TK2, TRMO, DBX1, FSIP1, FBXW7, FAM204A, TMEM94, ZBTB49, CDC34, CELF3, SUFU, TRIM29, BCLAF3,
AMDHD1, MFSD6, HASPIN, TBCEL, OR8B8, CCDC39, TOR1AIP1, JPT1, NUP153, SYNPO2, KATNB1, USP54, NUDT9, ADAMTS18, HMGN2, NDFIP2, ADRA1A, PPP1CA, PCDHAC2, LRRC7, POLR3B, ATP10D, BUD13, ZSCAN26, ZFHX3,
LYN, EEF1A1, TPCN1, MAPRE2, PMS1, TRAJ50, IFTAP, ALB, TMEM258, NHSL1, TNFRSF19, RFC3, PTPN12, C1orf185, PACRGL, ATG4C, OSBPL1A, SPRR2D, LIMA1, PRR12, ENTPD5, DAAM1, POLE2, HDIP1, MAPK1IP1L,
ATP6V1E2, USP36, SP3, PRKD1, FRMD3, CDS2, TOB2, ZNF530, TTC28, ARHGEF12, COL24A1, TSPAN8, CARMIL2, EPB41L2, RAD51AP1, IFT57, ANXA3, COL11A1, CHGB, SORBS2, QPCT, PRR4, CPSF7, MEF2C, STK31,
BEND7, PSMD7, H1-5, SLC49A4, CCND1, NOXA1, DMD, PIAS1, C8orf76, EML1, STAU2, NADK, RAB30, CCDC18, CLNK, MRPS31, MRPL57, PRIM2, MED20, DPP4, WDR62, TTC9C, DERL2, TMEM108, PRRT1B,
NELFB, FBXO4, BCL7B, EXOC4, NUP188, YOD1, LRIT2, ABLIM2, ZNF285, RFX3, SH3D19, KCND1, ATP13A3, PDCL3, ERMN, KCTD2, PFKFB2, RD3, FBXO31, CTHRC1, SLC10A4, PRPF4, USP30, RAB3C, H2AC7,
HACE1, SMYD2, ARHGAP24, MAGIX, RHOQ, C1orf105, FEM1B, PLCB4, ASTE1, USP47, MAP3K21, ESRRG, POLDIP3, RBM47, FAM177A1, GCNT3, PIWIL2, GBE1, ZNF609, FFAR2, IFIT2, ADD3, PDCD5, KRT36, TGIF1,
FEN1, ZNF341, FYTTD1, ZNHIT3, HK3, TOMM20, POP1, CAAP1, GNG10, MAMDC2, TTC13, POP5, ANXA2, PROS1, PITPNM2, ARL13B, ZNF641, ADAR, PLD1, HNRNPU, COX17, HNRNPL, TIMM9, LNX2, GMPR,
SLC20A2, EFCAB14, SH3RF2, RGS5, LPCAT2, PROM1, ATP2C1, DMGDH, TRAPPC2B, TPD52L1, HMGCS1, ATP8A1, ACAA1, RGS7BP, SMAGP, KCTD3, CLPTM1, PFDN6, GALK2, TRDMT1, KCNE3, MT-ND1, NELL1, SECISBP2, IFNAR2,
SLC29A2, CSDE1, GNG2, SRSF7, SLIT3, TBC1D19, HEXIM1, SPHK2, RWDD2A, HNRNPD, SOX5, BYSL, DDB1, VAPB, PEAK1, CACNA2D1, SPINK5, MUC15, CCDC141, PCMTD2, ATP5MC3, YJU2B, ENTPD2, PTPA, OGFOD1,
RPL41, ATP2B1, RANBP3, CLASP1, FAM163B, P3R3URF, NALF1, PRKAA1, ACTR1A, ALDH18A1, KCNA6, CASP10, FBF1, YARS2, PPP1R13L
